Set: finnish
Species: Homo sapiens
Database: Harmonizome dataset GeneRIF Biological Term Annotations
Set type: biological term
Association: gene-biological term associations from literature-supported statements describing functions of genes
Measurement: association by literature curation

Genes (160):
ABCB4, ACE2, ACTN3, ACTN4, ADIPOQ, ADIPOR1, ADIPOR2, AGA, AGER, AIRE, ALDH1A1, ANGPTL3, ANGPTL4, ANO5, ANXA5, APOE, APP, AR, ATM, ATP1A2, BCS1L, BDNF, BRCA1, BRCA2, BRIP1,
C4A, C4B, CCHCR1, CD86, CDH1, CFH, CFP, CHEK2, CILP, COMT, CST3, CYBA, CYP1A1, CYP1B1, DDOST, DGKI, DISC1, DNAAF4, DNAJC19, ECE1, ECE2, ENPP1, EQTN, ERBB2, ERCC6,
ESR1, F7, FGB, FTO, FURIN, GABRA1, GABRA2, GAL, GLO1, GRIA3, GRM7, GRN, GSN, HFE, HIF1A, HLA-A, HLA-DQB1, HLA-DRB1, HSD11B1, HSPG2, HTR2A, IDDM9, IDE, IDO1, IL23R,
INS, ITGAM, KIRREL1, LCT, LDLR, LGALS3, LOXL1, LRP1, LRRC7, MAOA, MAPT, MGAM, MMEL1, MMP3, MMP9, MTHFR, MYBPC3, MYH7, NAT2, NLRP3, NOD2, NOTCH3, NPHS1, NPHS2, NR1H2,
NR1H3, OPRM1, PALB2, PARK7, PAX6, PGLYRP1, PHF8, PKP2, PLAT, PLG, PMP22, PPARG, PRKCSH, PRSS1, PSORS4, PTGS2, RAD50, RHBDF2, RMRP, RNF8, RXFP2, SETD7, SIRT1, SLC11A1, SLC30A8,
SLC6A3, SLCO1A2, SLCO1B3, SLCO2B1, SNCA, SPINK1, SPRR1A, SPRR1B, SPRR2A, SPRR2B, SPRR2D, SPRR2E, SPRR2F, SPRR2G, SPRR3, SPRR4, SST, STAT4, STK39, SULT2A1, SUV39H1, SUV39H2, TAP2, TLR4, TNF,
TPH1, TPM1, TSPY1, TTR, UBE2N, UBE2V2, USF1, VCP, VDR, WFS1
